# transferase activity, transferring nitrogenous groups

Organism: Pseudomonas aeruginosa PAO1
Source: Gene Ontology annotations
Aspect: molecular function
Evidence codes: IEA electronic annotation

Catalysis of the transfer of a nitrogenous group from one compound (donor) to another (acceptor).

Genes annotated directly (1):
- pdxJ (pyridoxine 5'-phosphate synthase): enables, IEA

Further genes annotated to more specific terms (35):
arnB aruC aruH bioA gdhB glmS hisC1 hisC2 ilvE PA0132 PA0221 PA0266 PA0530 PA1654 PA2032 PA2100 PA2828 PA2897 PA3139 PA3659 PA3798 PA4132 PA4715 PA4722 PA4805
PA5313 pabB phhC phnW pvdH serC spuC thrH trpG wbpE

Identifier: GO:0016769
Parent terms: is a transferase activity
Child terms with annotated genes: transaminase activity (35); pyridoxine 5'-phosphate synthase activity (1)
